Organism: Homo sapiens
Source: MSigDB 2026.2.Hs, GO cellular component

Members (800):
MRTFB, DDX1, ZIC2, CBX3, GLIS1, NR4A2, PSKH1, PDX1, PPP1CC, L3MBTL1, PPP4R3B, CENPT, SETD1B, PARP1, SART3, OGFOD2, DAPK3, DYRK3, SLF2, EP400, CCNL1, PATL1, RNF6, ZBTB4, PLXDC2,
PTPN23, XPA, ARIH1, SDCBP2, TP53INP2, SAP18, BCAS2, SUMO2, USP7, ZMYM2, INO80, NSRP1, CDT1, GADD45A, TCF7L2, CRNKL1, ZC3H8, PML, NXF1, PIR, GTF2H4, H2AX, PPME1, CBY1, RCHY1,
EIF3E, AK6, KLF15, CBX4, KAT6A, CHD3, ZNF621, ANKS1B, ASCC3, H1-4, DDX39B, SRSF8, RNF111, ZPR1, MAGOH, FEV, HIF3A, GEMIN4, SLU7, GATAD2A, EPAS1, DAZAP2, EXO5, GLIS2, RGS14,
SYF2, ISG20, GSDMA, NR2F6, SLTM, TFIP11, STAG1, SCAF11, IRF2BPL, NOP58, CDKN2A, ZNF446, ILRUN, CACNB4, SRSF11, GFI1, DDX42, GEMIN2, F8A1, SARNP, HELB, IFI16, NRIP1, PCNP, MBD4,
SPRTN, USP36, DGKQ, MAML1, CXXC1, PHF5A, POMP, TRIM16, IGHMBP2, PIAS3, ZNF217, THOC2, NPM1, NSMCE2, ZNF350, MSANTD1, FMR1, NOP10, ESRP1, TENM2, SKI, LSG1, STK17A, NDC80, NCOR2,
LMNA, NR2C1, WT1, RNF2, SNRPB2, YARS1, MAML3, CD274, RPAIN, SRSF5, TCERG1, CDK12, GEMIN7, SMAD6, SNURF, RORC, WWTR1, VIRMA, FOXO4, DGKZ, PPWD1, GON4L, BMI1, CHTOP, NR1D1,
CENPB, SPTBN4, INTS7, SP3, TP53, TCF12, ADAMTS4, SRSF4, CDK11B, LHPP, CDYL, UBOX5, SGO1, AGL, RBM15, TDG, U2AF2, TAF5L, SRRM2, MDM2, ATF4, INAVA, BRD2, RNF112, ZC3H11B,
TRIM8, HABP4, PRKAA1, BRD1, GATA4, CWC25, RNF34, ZNF174, ZNF638, LITAF, NCAPG2, MORC3, RDM1, SQSTM1, SAGE1, EAF1, HDAC5, MRE11, UNC45A, PPARA, H1-0, THOC6, HSPB7, RBM14, SFPQ,
SH3BP5, EIF4ENIF1, MSX2, SMURF2, MBD1, CELF3, BMAL1, KDM5A, SF3A1, TUT1, ARNT, SP140, ZWINT, ATXN2L, EIF4A3, OGG1, HBP1, OIP5, MTDH, PRKACA, CHAMP1, CLK3, GTF2H2, BLM, AR,
ABL1, MAPK14, CCNDBP1, SNRPA1, PPP4R3A, FYTTD1, SREK1, SCAPER, TRIP4, PABIR1, ATR, GEMIN8, CDC40, NFATC4, RSRC1, HSF1, HIPK2, PAPOLG, SRY, USP28, PRPF8, ERCC6, UBL5, TCF20, CDK11A,
CGAS, CCNL2, PRKAA2, CDC25C, KNL1, FBXL3, WHR1, THOC1, NFE2, GEMIN5, TOPORS, SCARNA5, GLI3, PRDM16, BASP1, GCAT, ZC3H18, BAZ2A, PBX1, RBM4, BCL6, INTS13, NELFCD, SPN, BCLAF3,
MCIDAS, YY1, EXOSC7, RSBN1L, TINF2, PRDM15, SNURFL, SMN2, RBM4B, CREBBP, NFKBIZ, PALB2, PYHIN1, RNF168, RERE, RAD9A, PIAS4, HIF1A, HIPK3, PPP1R10, HSPB6, PPIG, USP15, FAAP20, DKC1,
ZBTB20, CSNK2B, TMEM179B, ZC3H14, TELO2, RBM15B, NUP98, DZIP1, DBF4, HDLBP, PABPN1, SUMO4, RNPS1, HOXA6, YLPM1, LUC7L3, MAML2, WBP4, MAGEA11, FAM76A, HMBOX1, SATB1, TRIM69, FGF2, ZC3H13,
PCBP1, CACTIN, SRSF9, DAXX, PPP1R16B, LAGE3, GCNT1, RPA2, KLHL20, CSNK2A1, BNC2, SBF1, PTK6, DHX36, HOXB7, U2AF1L4, MAGEA2, NUDT21, HOXA10, THRAP3, NR1H4, CDC34, RUVBL1, SRSF12, ICE2,
ZBTB18, ZNF451, SFMBT2, RBM8A, SIM2, KLHDC2, PSPC1, SUDS3, SPAG5, TDP2, MAU2, HOXA4, TONSL, RSC1A1, FRG1, EYA1, SRCAP, SF3A3, RPA1, NONO, NOC3L, ELL, RING1, DRG1, PPP1R8,
C12orf57, PIN1, SUZ12, PRPF40A, NAA15, MESD, TENM1, FBXL4, POU4F2, YTHDC1, STK4, AFF2, SMCHD1, ZBTB16, REXO1, ANKRD2, CPSF6, SON, MECOM, TP53INP1, SPOP, ERCC4, TERF2, FLYWCH1, WRN,
SETBP1, SIMC1, CCAR2, RBBP6, SRSF1, SNRPC, LSM11, CALML6, CNOT7, FAM107A, CSNK1A1, RAD18, PPIE, HP1BP3, NRDE2, RADX, SUMO1, FAM76B, EIF4A1, NEK6, CDK9, HINFP, TGS1, CIART, CRAMP1,
NXT1, GNL3, CWC15, PRKN, BABAM1, AKAP8L, ELOA, APOL6, KIF22, PARP11, FBLL1, CDKN1A, AP5Z1, ACIN1, DGCR8, KMT2E, SMC6, PPARGC1A, PARG, CWC22, NEAT1, HNRNPM, ZNF470, RBM25, ZNF830,
SRSF2, DTX1, ZBED1, SOX2, COIL, PSMB7, MTREX, DACH1, APEX1, NHP2, PQBP1, CIRSR, LSM10, MAMLD1, CDK13, INCENP, TOP3A, KAZN, PARP3, NPAT, MED19, FTO, LYRM4, IQCH, MED7,
GCNA, PRCC, LRCH4, NOCT, PLRG1, RBFOX1, PNISR, TRIM27, TIMM50, TARDBP, TLE2, NMNAT1, GARIN3, DDX5, ATF7IP, SUGP2, SCARNA17, TKT, USPL1, ZNF778, ZC3H11A, PPIH, SUMO3, SNW1, CSTF2,
BNIP3L, F8A2, TP53BP1, MEOX2, ASCC1, SNRPD3, UBE2M, BECN1, IK, PRPF19, SUGT1, ACD, RBM11, EAF2, KCTD13, ZNF473, SRSF7, RALBP1, IL15, SRPK1, XRRA1, STAT4, SMG7, MEF2C, SRP54,
SKIL, ETAA1, ZC3H11C, PIAS1, ATRX, HSPA1A, THOC3, CRTC1, PAK2, RFXAP, HSF4, PRDM8, POLDIP3, RMI1, GEMIN6, PHC1, CREB3, SYMPK, N4BP1, INTS12, SF3A2, ELF4, CDC5L, THRB, SRRT,
THOC7, ZNF106, SCNM1, SRRM1, CREBRF, SAFB2, HIPK1, DDX46, HEXIM2, SMU1, NR0B1, USH1G, SRSF10, MKNK2, NUFIP2, SMNDC1, NUGGC, MTOR, PPP2R3C, FANCD2, EFTUD2, HIVEP1, DHX15, CYGB, CHD5,
SETD1A, MAGEA2B, IKZF4, SNRNP70, NBN, BCL11A, HDAC4, CASP8AP2, MORF4L1, FANCG, MAPK9, EIF4E, ZBTB1, EHMT2, PRP4K, CTR9, ABRAXAS1, CENPO, RMI2, ELF2, EHMT1, TERF1, WDFY3, S100PBP, ASH1L,
TCIM, COPS4, SDE2, PRPF4, RANBP9, RB1, NR3C1, RREB1, PASD1, PRPF3, WRAP53, GTF3C6, LIMK1, DYRK1A, SNAPC2, ZFHX3, SENP2, EPC1, PLAGL1, ITPKC, PSMA1, VRK1, HNRNPU, WAC, ALKBH5,
NSL1, NFATC1, SIRT7, SUMO1P1, BMP2K, PARN, RBM27, RFWD3, CDK2, RNF113A, JADE1, SAP30BP, PHF7, SF3B2, CLK2, CRY2, CALCOCO2, ZNF821, UBE2I, THAP1, TOE1, POLE2, SIRAL1, HSBP1, SGK1,
SMN1, SNHG10, HOXC10, F8A3, SRSF6, TERT, DHX9, FOXF2, ATOH8, SMC4, NR4A1, CLIC3, ATMIN, PLCB1, AHCTF1, WTAP, MLIP, DDX20, HR, IL16, ATPAF2, STAP1, HHEX, RGS10, INO80B,
DUSP11, AFF4, GPATCH2, GSC, AMER1, DCLRE1B, PARK7, PLAG1, INPPL1, BANP, TOPBP1, MDC1, SAP130, AIRE, PRPF40B, S100A11, ABITRAM, IKBKE, CBX1, TCP11L2, AMER3, PIP5K1A, CHFR, PSME4, SRSF3,
SP100, MAPK7, POLI, APBB3, ZNF239, MYO1C, POLR2D, ISY1, LUC7L2, HSPA1B, KIF18B, RBM39, SNRNP40, DSN1, CBX5, RNF169, HSPB3, DDX17, TRIM22, PRPF31, U2AF1, ARL6IP4, FBL, BRCA1, BARD1,
HIRA, THAP7, RBM10, UIMC1, ANGEL2, APBB1, NELFA, GTF2B, XPO1, PIAS2, ASCC2, PNN, ARGLU1, SIRT1, ALX1, RNF4, BCLAF1, CASC3, CD2BP2, AKAP17A, VPS72, MSL1, CBX6, PTEN, TPP2,
API5, GAR1, CENPI, TIA1, CBLL1, SF1, CHEK2, TOLLIP, RAD51, ICE1, ISX, NELFE, FLI1, RAPGEF5, RAD50, POLR3G, GATAD2B, RTEL1, SEL1L2, COP1, SMC5, CIITA, PKP1, METTL3, SCRT1,
PRPF6, PRPF18, HNRNPA2B1, PRDM5, UBASH3A, SART1, SF3B1, FOXC2, GRK5, EAPP, NCOA2, FIBP, BHLHE40, LPXN, EXO1, EWSR1, SRPK2, PNMA8A, CENPC, UBN1, ALYREF, UBE2O, ESX1, PHAX, TCF15

Gene list: GOCC_NUCLEAR_BODY
nuclear body
Exact source: GO:0016604
